Organism: Homo sapiens
Source: miEAA, miRPathDB WikiPathways mature

microRNAs (77):
hsa-let-7a-3p, hsa-let-7a-5p, hsa-miR-101-3p, hsa-miR-103a-3p, hsa-miR-1246, hsa-miR-126-3p, hsa-miR-129-2-3p, hsa-miR-138-1-3p, hsa-miR-138-5p, hsa-miR-145-5p, hsa-miR-148a-3p, hsa-miR-152-3p, hsa-miR-154-5p, hsa-miR-155-3p, hsa-miR-155-5p, hsa-miR-15a-5p, hsa-miR-15b-5p, hsa-miR-16-1-3p, hsa-miR-185-5p, hsa-miR-195-5p, hsa-miR-199a-5p, hsa-miR-19a-3p, hsa-miR-200a-3p, hsa-miR-200a-5p, hsa-miR-200b-3p,
hsa-miR-203a-3p, hsa-miR-203a-5p, hsa-miR-216b-5p, hsa-miR-22-3p, hsa-miR-26a-5p, hsa-miR-27a-3p, hsa-miR-27a-5p, hsa-miR-29a-3p, hsa-miR-29b-3p, hsa-miR-29c-3p, hsa-miR-30a-3p, hsa-miR-3138, hsa-miR-3162-3p, hsa-miR-34a-3p, hsa-miR-34a-5p, hsa-miR-34b-5p, hsa-miR-34c-3p, hsa-miR-34c-5p, hsa-miR-3648, hsa-miR-3688-5p, hsa-miR-371a-3p, hsa-miR-374b-5p, hsa-miR-378a-3p, hsa-miR-3945, hsa-miR-424-5p,
hsa-miR-429, hsa-miR-449a, hsa-miR-451a, hsa-miR-4632-3p, hsa-miR-4677-3p, hsa-miR-4693-3p, hsa-miR-4724-5p, hsa-miR-487b-3p, hsa-miR-494-3p, hsa-miR-497-5p, hsa-miR-5010-3p, hsa-miR-503-5p, hsa-miR-5091, hsa-miR-541-5p, hsa-miR-5692b, hsa-miR-5692c, hsa-miR-5739, hsa-miR-646, hsa-miR-6838-5p, hsa-miR-708-5p, hsa-miR-744-5p, hsa-miR-7706, hsa-miR-7849-3p, hsa-miR-875-5p, hsa-miR-891b,
hsa-miR-892b, hsa-miR-98-5p

microRNA set: LncRNA involvement in canonical Wnt signaling and colorectal cancer
